Organism: Mus musculus
Source: Enrichr library Allen Brain Atlas
Set type: genes expressed above or below the brain average in a brain structure
Resource: http://www.brain-map.org/

Up-regulated or higher (301):
A2m, Ablim1, Acot2, Acsbg1, Adgrf2, Aff1, Ahr, Als2, AMELY, Ankrd53, Dao, Apex2, Appl2, Arap1, Arhgap31, Arhgap33, Arhgap5, Arl11, Asb2, Asph, Astn2, Atn1, Atp2a3, Atp2b3, Atxn7l1,
B3galnt2, B3gnt5, Bcar1, Bdkrb1, Bhlha9, Boc, Btg1, C15ORF27, C15ORF41, C1ORF21, C1ORF233, C3ORF58, C9ORF131, Ca4, Cadm3, Calb2, Card6, Casq2, Catsper1, Cbln1, Cbln3, CCL3L3, Cd300a, Cd37, Cdc42bpa,
Cdc42ep4, Cdh15, Cdkn1b, Celsr1, Cep295nl, Cep72, Cep76, Cercam, Chd7, Cherp, Chn2, Cnksr3, Col18a1, Coro2b, Creg1, Cyth3, Dgkd, Dgkk, Dido1, Dnm3, Dpf3, Dusp10, Dusp5, Dzip3, Ebf1,
En2, Erc1, Etv4, Exph5, Fabp2, Fam107a, Fam107b, Fam117a, Fgf7, Fnbp1, Foxa2, Foxh1, Foxp3, Foxp4, Frs2, Fshr, Fzd7, Gabra6, Galnt13, Gdf10, Gfm2, Git2, Gja5, Glipr1l2, Gng13,
Gpr142, Gpr33, Gpr63, Gprc5c, Grid2, Grik2, Grin2c, Grm4, H4c16, Hbegf, Hepacam, Hif3a, Hipk2, Hk2, Hsd11b1, Htr1b, Dap, Icmt, Iglon5, Il16, Il2rb, Impdh1, Inpp5b, Isx, Itpripl2,
Kcnc1, Kcnk1, Kcnk10, Kcnt1, KIAA0247, KIAA2026, Kitl, Klk4, Kndc1, Lfng, Lgi4, Lgr4, Lgr6, Lhx1, Lhx9, Lin7a, Lnx2, LOC100507656, Lrrc18, Lrrc32, Ltbp2, Man2a2, Marchf4, Max, Mesp2,
Mmp24, Mmp25, MORC2, Mpeg1, Mpp7, Mpzl1, Ms4a13, Mtus1, Mybpc3, Myod1, Nat8b-ps, Nbr1, Neurod1, Nfatc4, Nfe2, Nfia, Nherf1, Nobox, Odf2, Opn3, Or51b6, Otog, P2ry6, Paqr6, Patl1,
Pax3, Pax6, Pcdhga8, Pcdhgc3, Pcgf2, Pcp2, Pcsk6, Pde5a, Pelp1, Pepd, Pex10, Phc2, Phldb1, Pim1, Pitpnm1, Pkp3, Pla2g2e, Pla2g2f, Plxdc1, Pou5f1, Ppp6r2, Prag1, Prdm16, Prex2, Prpf38b,
Psd2, Pspc1, Ptch1, Ptpn22, Ptprb, Ptprm, Ptprr, Ptprz1, Pxk, Pycr1, Rasal3, Rbm20, Rdh11, Reln, Rgl3, Rnf43, Rprd1b, Rps6ka1, Rsph6a, Rtel1, Rundc3b, Sec14l2, Selenom, Serpinb9, Six2,
Ski, Slc16a11, Slc1a6, Slc20a2, Slc22a4, Slc35c1, Slc4a4, Slc9a3, Slc9a5, Smarcd2, Smc1b, Smg1, Snai1, Snai2, Sned1, Snrk, Sox14, Sox6, Sp7, Specc1, Sphk2, Spry4, Srgap2, Ssh2, St3gal2,
St8sia2, Stap2, Stk17b, Strc, Strn3, Stx1b, Sybu, Syne1, Syvn1, Tbl1x, Tbx10, Tcof1, Tex13a, Tex261, Them4, Timp4, Tjp2, Tmem109, Tmem145, Tmem154, Tmem174, Tmem177, Tmem234, Tmem89, Tmem91,
Tnc, Tor3a, Trim3, Triobp, Trpc3, Ttll5, Ubn2, Ubox5, Unk, Vasn, Vim, Wiz, Wnt3, Wscd2, Zbtb46, Zfp219, Zfp36l1, Zfp488, Zfp687, Zfp82, Zfp846, Zhx3, Zic1, Zic2, Zmiz1,
ZNF717

Down-regulated or lower (300):
Eif3d, Zbtb1, Scarb2, Psma6, Cdkn2c, Resp18, Hap1, Cacna1b, ZNF483, Hsph1, Wdr35, Mapk8ip3, Nxph1, Fbxo25, Usp14, Atg5, Grin3a, Gan, Vcp, Begain, Galntl6, Tdrd7, Fto, Ids, Cd200,
Ctif, Rpl7a, Rpl15, Dhx9, Rab2a, Cox19, Zcchc12, Rps6, Bhlhb9, Rgs17, Ylpm1, Sumo1, Prmt1, Eipr1, Hsf4, Cdk9, Stx16, Rcn2, Adck1, Ddx39a, Snurf, Cpne6, Fscn1, Rcan2, Lmna,
Dpysl2, Cox7a2l, Ptprn, Nme5, Enah, Cpsf2, Rasgrf2, Col16a1, Erlin1, Rab27b, Chd5, Cops6, Rnf168, Tctn3, Nicn1, Ntpcr, Ankrd10, Cspg5, Elp3, Sntg1, Fbxl2, Fstl5, Sart3, Nrsn1, Txndc5,
Slc25a12, Gtpbp4, Olfm2, Trerf1, Iscu, Tmx4, Cit, Nsun2, Cmas, Akap11, Actr10, Keap1, Usp11, Rhob, Tceal6, Pak3, Cer1, Cdh13, Jam3, Pafah1b2, Tsr2, Drc3, Dnajc13, Rtn3, Mmachc,
Neto1, Psma7, Ankrd11, Lrrc7, Irx3, Flot2, Pgrmc1, Stau2, Crtac1, Evl, Dpysl5, Erh, Frat1, Apc2, Rpl35a, Scoc, Sgsm1, Exosc5, Stxbp6, Rasgrf1, Tcea2, Zdbf2, Elavl2, Atp5mf, Pdlim7,
Fcho1, Rpl5, Rps11, Hectd2, Ube2o, Phf12, Rpl27a, Uqcrc1, Slc22a17, Oprl1, Rgs4, Tro, S100pbp, Prkacb, Snca, Slc7a4, Chrna7, Capn7, Rpl23, Psmd1, Alg5, Bscl2, Ugdh, Ddhd1, Fam50a,
Nsfl1c, Slc25a11, H2az1, Eml2, Mest, Carmil3, Rnd2, Hsd17b11, Mapk11, Hdac3, Zswim6, Dennd1b, Ccdc124, Anapc5, Rpl37a, Hirip3, Zfp365, Plekhb2, Stard4, Rps23, Syngr3, Marcksl1, Copg2, Rps28, Atp6v1h,
Fsd1, Csnk1e, Pam, Cab39, Ppia, Oscp1, Uchl1, Trex1, Ipo4, Swi5, Csmd3, Cacnb3, Pip4p1, Tbc1d14, Lta4h, Dbnl, Dynll1, Tubb2a, Bmpr2, Pfn2, Tsen34, Shoc2, Necab2, Ube2n, Gabrg3,
Nop56, Rab3c, Wdr6, Ube3a, Hdac11, Tsn, Tceal9, Trim63, Kif1a, Fdps, Stx7, Etnk1, Ly6h, Gabra3, Rps8, Insyn2a, Thap4, Stard3nl, Pcdh11x, Chrm3, Spin1, Rars1, Ica1l, Fam98c, Rps16,
Vstm2b, Cacna2d1, Pcsk1n, Mycbp2, Btrc, Arf5, Anapc2, Lrp3, Sez6l2, Nap1l2, Agpat4, Chrna2, Trp53bp1, Smurf1, Pld3, Pcdh19, Cox4i1, Sh3glb2, Akt1, Ttc3, Rpl10, Atp8b2, Slc6a7, Nol6, Rpl8,
Tpd52l2, L1cam, Srp72, Tfcp2, Ran, Enpp5, Rasa1, Map6d1, Ap2m1, Nipal3, Atp13a2, HMP19, Blvra, Rdx, Tppp, Fam171b, Angel2, Reep5, Htt, Tmem179, Mpp1, Abcd1, Pfdn5, Atp6v1a, Mospd3,
Rpl6, Sod1, Sec61a2, Stmn1, Slc30a9, Gpc1, Nxf1, Chst1, Matk, Apc, Amotl1, St8sia3, Wdr47, Robo1, Fbxo3, Pink1, Ralyl, Klhdc8a, Cacna1h, Snapc1, Col6a2, Hk1, Cstf2, Nova1, Zfyve16

Gene list: internal granular layer of CbHCx
